GSTP1
Homo sapiens, miEAA, miRTarBase mature

microRNAs (5):
hsa-miR-513a-3p, hsa-miR-133b, hsa-miR-133a-3p, hsa-miR-92a-3p, hsa-miR-26b-5p
